Organism: Homo sapiens
Source: Gene Ontology annotations
Aspect: cellular component
Evidence codes: IBA biological aspect of ancestor; IEA electronic annotation; ISS sequence or structural similarity; NAS non-traceable author statement

Genes annotated directly (2):
- IMMP1L: part of, NAS PMID:32443488; IBA
- IMMP2L: part of, NAS PMID:32443488; IEA; IBA; ISS PMID:15814844

GO term: mitochondrial inner membrane peptidase complex
Protease complex of the mitochondrial inner membrane, consisting of at least two subunits, involved in processing of both nuclear- and mitochondrially-encoded proteins targeted to the intermembrane space.
Identifier: GO:0042720
Synonyms: mitochondrion inner membrane peptidase complex
Parent terms: is a inner mitochondrial membrane protein complex; is a serine-type endopeptidase complex
